Organism: Homo sapiens
Source: miEAA, NPInter mature

microRNAs (23):
hsa-miR-671-3p hsa-miR-508-3p hsa-miR-32-3p hsa-miR-200a-3p hsa-miR-506-3p hsa-miR-944 hsa-miR-3184-5p hsa-miR-550a-3p hsa-miR-424-3p hsa-miR-124-3p hsa-miR-600 hsa-miR-144-3p hsa-miR-4324 hsa-miR-3192-5p hsa-miR-3158-3p hsa-miR-142-3p hsa-miR-149-3p hsa-miR-423-3p hsa-miR-1226-3p hsa-miR-548a-3p hsa-miR-200c-3p hsa-miR-421 hsa-miR-200b-3p

microRNA set: STX2
